Gene set: 15120961-Figure4
Species: Mus musculus
Database: Enrichr library GeneSigDB
Study: PMID:15120961
Set type: gene signatures transcribed from tables of published papers
Resource: https://pubmed.ncbi.nlm.nih.gov/22110038/

Genes (56):
Asap1, Sgk1, Tob1, Eif2d, Rcor1, Pnrc2, Ddhd1, Ddx6, Socs1, Zbtb45, Arid1a, Gadd45a, Gmppb, Dip2b, Chpf, Dcp1a, Anln, Cdc25a, Lsm8, Cd68, Zfand2a, Fos, Mcl1, Zfp639, Hax1,
Gadd45g, Junb, H3c13, Atxn7l3b, Fignl1, Ppp1r15a, Etfb, Rad1, Commd5, Grpel2, Gadd45b, Mogs, Sppl3, Mrtfa, Fam76b, Ethe1, Abhd14a, Rpp25l, Ccne2, Man2a1, Map1lc3b, Gtf3a, Ptpn9, Srp9, Fbxw11,
Wdr20, Rpl32, Zeb1, Spryd4, Rock2, Dnajb1
